Organism: Homo sapiens
Source: Harmonizome
Chemical-gene interactions curated from literature

## eniporide
Genes: SLC9A1

## Methacholine Compounds
Genes: ADRB2, CHRM1, IL4

## homatropine
Genes: CES1, SLC22A2

## titanium citrate
Genes: ALB, TF

## darexaban glucuronide
Genes: F10

## Hexadimethrine Bromide
Genes: FGF2

## sodium selenide
An inorganic sodium salt having selenide as the counterion. (Chemical Entities of Biological Interest Ontology, CHEBI_77773)
Genes: NFE2L2, TXN

## DAA 1097
Genes: TSPO

## temocapril hydrochloride
Genes: CES1, NPPB

## Coumaphos
An organothiophosphate insecticide that has formula C14H16ClO5PS. (Chemical Entities of Biological Interest Ontology, CHEBI_3903)
Genes: RARA

## ONO-AE1-329
Genes: IL10, MPO, NOS2, PTGER4, TNF

## ammonium perchlorate
Genes: TSHB

## Tiapamil Hydrochloride
Genes: ACHE, BCHE, DRD2

## EPN oxon
Genes: HEXB

## MOPP protocol
Genes: AMH, FSHB, LHB

## OXT-328
Genes: IL10, IL1B, IL6

## NSC 303530
Genes: DNMT1

## Benzhydryl Compounds
Genes: AR

## chloramphenicol palmitate
A palmitate ester that has formula C27H42Cl2N2O6. (Chemical Entities of Biological Interest Ontology, CHEBI_3605)
Genes: GSTP1

## NEPP11 compound
Genes: JUN, MAP3K11, MAPK1, MAPK3

## 2-sec-butylphenol
A member of the class of phenols that is phenol carrying a butan-2-yl group at position 2. (Chemical Entities of Biological Interest Ontology, CHEBI_34303)
Genes: AFP, AR, ESR1, SHBG

## carvacryl acetate
Genes: ALAD

## CB 1093
Genes: CCNE1, CDK2, CDKN1A, CDKN1B, ESR1, RB1

## Plicamycin
Genes: DDIT4, ESR1, IFNG, NGF, PLA2G2A, SP1

## resorcinol
A benzenediol that is benzene dihydroxylated at positions 1 and 3. (Chemical Entities of Biological Interest Ontology, CHEBI_27810)
Genes: AHR, AR, ESR1, TGFA

## CP 288886
Genes: CYSLTR1

## tributyrin
A triglyceride obtained by formal acylation of the three hydroxy groups of glycerol by butyric acid. (Chemical Entities of Biological Interest Ontology, CHEBI_35020)
Genes: TNF

## phenothrin
Genes: ESR1, ESR2

## OSU 03012
Genes: AKT1, PDPK1

## BEACOPP protocol
Genes: FSHB


Collection: CTD Gene-Chemical Interactions
